Organism: Homo sapiens
Source: DSigDB
Evidence: PubChem bioassay activity

Targets (8):
- RGS4 (regulator of G protein signaling 4): Potency 23.7781 uM
- CYP3A4 (cytochrome P450 family 3 subfamily A member 4): Potency 1.5849 uM; Potency 3.1623 uM; Potency 6.3096 uM
- FEN1 (flap structure-specific endonuclease 1): Potency 21.1923 uM
- CYP2D6 (cytochrome P450 family 2 subfamily D member 6 (gene/pseudogene)): Potency 10.0 uM; Potency 15.8489 uM
- HIF1A (hypoxia inducible factor 1 subunit alpha): Potency 10.0 uM
- CYP1A2 (cytochrome P450 family 1 subfamily A member 2)
- MTOR (mechanistic target of rapamycin kinase): Potency 7.3621 uM
- TDP1 (tyrosyl-DNA phosphodiesterase 1): Potency 7.4993 uM; Potency 9.4411 uM

Compound: dequalinium
